Organism: Homo sapiens
Source: ChEA3 tissue library, osteoblast
Content: genes co-expressed with the factor in samples of this tissue

Co-expressed genes (300):
IFT22, SNRPB2, TIPIN, SLC25A33, CCDC59, DBI, SDHB, CDC123, RPS28P7, GCSH, RPL22L1, PDCL3, CINP, RPL26L1, ZNRD2, ATG3, TEX30, NDUFAF2, CMC1, PFDN1, PRELID3B, TBCA, TIMM10, POLR3K, FABP5,
POP7, CHCHD4, RPP30, CENPS, CGAS, GPN3, PPCDC, MRPS17, SNRPD3, CACYBP, EIF3K, PECR, SNRPD1, FRG1, CIAO2B, MRPL14, SSBP1, MRPL18, GGCT, MRPL40, MAIP1, EDF1, BOLA2B, MRPS28, MRPL30,
EXOSC3, APOO, MANF, RNASEH2B, MICOS13, NDUFS6, NDUFB7, UBE2T, COX16, MRPL47, ANAPC15, MED18, TXN, C8orf88, CMC2, SNF8, BOLA2, NDUFA6, LYSMD2, CCDC167, SUMO2, RPF1, ISY1, CAMK4, GTF2F2,
NOL7, GON7, MRPL20, PSMG1, FUOM, GMNN, RFC4, CENPN, LLPH, MRPL1, EIF3M, SURF2, ANAPC11, CCDC51, SNRPF, LRR1, IDH3A, TMA16, NOP10, ISOC2, TOMM6, MND1, RPS19BP1, NUDT1, PSMG3,
COA6, ATOX1, ZNF695, NPM3, MAGOHB, BOLA3, PPIH, HSPA14, FABP5P7, HNRNPA1L3, MRPL35, NSMCE2, RHOH, MRPS18A, POLR2J, CENPW, APIP, ZNF593, SNRPE, COA4, NDUFB9, MIX23, COX17, C11orf98, PSMB1,
ATP5PD, MRPL36, UXT, HSPE1, MRPL53, MRPL57, NDUFB6, PSMA7, ANKRD39, GLRX2, DMC1, NUDT15, SF3B5, COQ3, SLX9, PSPHP1, HMGB3, HRAS, CCDC138, LRRC74BNL, TEN1, EAF2, C19orf53, LENG1, RPS24,
PTRH2, RP11-229P13.2, TMEM141, SDHAF3, SNRPC, NDUFV2, R3HCC1, HINT1, MRPL27, TOMM5, BID, MRPL54, RPL36AL, UQCC5, TFPT, SNRPG, FDX2, MRPS22, PSMD9, ZNF492, SEC61B, C9orf40, RP11-345J4.5, MNS1, MMAB,
BCAS2, RBM34, LRRC75A, GTF2A2, UQCR10, NDUFS5, MED6, ARPC3, ATP5PO, UQCC3, NSL1, CAMTA1, PAK1IP1, PFDN6, PSMA4, NDUFA11, NDUFA1, MRPS12, NUP35, TPRKB, NDUFB8, HAT1, BLVRB, CISD3, MAGOH,
POMP, HAUS1, SLIRP, NDUFB1, LAMTOR1, SUB1, ATP5ME, CHCHD5, RPL32, OIP5, CWC15, CFAP20, RPP21, PLGRKT, CYCS, PHF5A, CREM, CDKN3, COX6B1, CENPQ, PXMP2, SEC11C, PFDN2, SUV39H2, EXOSC4,
VCF2, BCCIP, CFAP45, ADK, PSMD4, LSM6, DCLRE1C, RPS21, PSMD14, C16orf95, NDUFA7, PCLAF, POLR2I, UTP11, CHCHD6, PTRHD1, CHCHD1, MRPS33, NDUFA13, CENPM, SELENOK, NDUFS8, TATDN3, MRPS11, RPS20,
BLVRA, MRPL23, MCTS1, TMA7, GTF3A, NDUFC2, TMSB15A, RNASEH1, CKS2, MKKS, UFC1, COXFA4, GADD45GIP1, RPA3, MRPS18C, LAMTOR5, CKLF, TMEM256, ZC3H15, UFD1, DGCR6L, ZFAND2A, ZMAT5, LSM5, MTHFS,
COX7B, PFDN4, RANGRF, SDHAF1, TMEM126A, CISD2, EMC3-AS1, PRADC1, LYAR, GTF2E2, PDCD5, SPC25, POLR2K, MRPS16, INO80C, TIMM13, UQCRFS1, ABRACL, MRPS21, NUDT14, GLRX3, SSNA1, NFU1, SYNJ2BP-COX16, LSM3

Transcription factor: CHCHD3 (coiled-coil-helix-coiled-coil-helix domain containing 3)
